# WAY-603031

Organism: Homo sapiens
Source: Probes & Drugs

Targets (4):
- ALDH1A1 (aldehyde dehydrogenase 1 family member A1): biochemical pActivity 5.05
- KMT2A (lysine methyltransferase 2A): biochemical pActivity 5.05
- MAPT (microtubule associated protein tau): biochemical pActivity 5.0
- MEN1 (menin 1): biochemical pActivity 5.05
